Organism: Mus musculus
Source: CellMarker 2.0
Tissue: Lung
Condition: Renal adenocarcinoma

Marker genes (6):
- Cox6a2 (cytochrome c oxidase subunit 6A2): experiment (PMID 34133923)
- Ly6c2 (lymphocyte antigen 6 family memberC2): experiment (PMID 34133923)
- Siglech (sialic acid binding Ig-like lectin H): experiment (PMID 34133923)
- Atp1b1 (ATPase, Na+/K+ transporting, beta 1 polypeptide): experiment (PMID 34133923)
- Bst2 (bone marrow stromal cell antigen 2): experiment (PMID 34133923)
- Ccr9 (C-C motif chemokine receptor 9): experiment (PMID 34133923)

Cell type: Plasmacytoid dendritic cell(pDC), Lung, Renal adenocarcinoma
Cell Ontology: CL:0000784
Papers: Tumor vessel co-option probed by single-cell analysis. Cell reports 2021 (PMID 34133923)
